Organism: Homo sapiens
Source: miEAA, miRTarBase mature

microRNAs (42):
hsa-miR-4723-3p, hsa-miR-4659b-3p, hsa-miR-4728-5p, hsa-miR-6779-5p, hsa-miR-3689c, hsa-miR-7110-3p, hsa-miR-34b-3p, hsa-miR-3122, hsa-miR-149-3p, hsa-miR-6785-5p, hsa-miR-30b-3p, hsa-miR-7106-5p, hsa-miR-6134, hsa-miR-642a-5p, hsa-miR-7111-3p, hsa-miR-124-3p, hsa-miR-6883-5p, hsa-miR-6769b-3p, hsa-miR-6845-3p, hsa-miR-2276-5p, hsa-miR-450a-1-3p, hsa-miR-6875-3p, hsa-miR-3183, hsa-miR-3913-5p, hsa-miR-383-3p,
hsa-miR-4279, hsa-miR-6892-3p, hsa-miR-1228-3p, hsa-miR-654-5p, hsa-miR-1273h-5p, hsa-miR-30c-1-3p, hsa-miR-6788-5p, hsa-miR-6799-5p, hsa-miR-4659a-3p, hsa-miR-3689a-3p, hsa-miR-6513-5p, hsa-miR-6089, hsa-miR-541-3p, hsa-miR-3689b-3p, hsa-miR-6780a-5p, hsa-miR-30c-2-3p, hsa-miR-887-5p

microRNA set: ACADL
